InsulinR -> STAT Signaling
Homo sapiens, Enrichr library Elsevier Pathway Collection

Set type: genes taking part in a curated pathway
Resource: http://www.transgene.ru/disease-pathways/

Genes (9):
SH2B2 SH2B1 INSR INS JAK2 STAT3 STAT5B STAT1 STAT5A
